# iodide transmembrane transport

Organism: Homo sapiens
Source: Gene Ontology annotations
Aspect: biological process
Evidence codes: IBA biological aspect of ancestor; IDA direct assay; IMP mutant phenotype; ISS sequence or structural similarity

The process in which iodide is transported across a membrane.

Genes annotated directly (2):
- SLC5A5 (solute carrier family 5 member 5): involved in, IDA (has target start location external side of plasma membrane; has target end location cytoplasmic side of plasma membrane; occurs in plasma membrane) PMID:21988488; IDA (has target start location external side of plasma membrane; has target end location cytoplasmic side of plasma membrane; occurs in plasma membrane) PMID:26599396; IMP (has target start location external side of plasma membrane; has target end location cytoplasmic side of plasma membrane; occurs in plasma membrane) PMID:26831514; ISS (has target start location external side of plasma membrane; has target end location cytoplasmic side of plasma membrane; occurs in plasma membrane); 1 more
- SLC5A6 (solute carrier family 5 member 6): involved in, IDA PMID:20980265

Identifier: GO:1904200
Parent terms: is a iodide transport; is a monoatomic anion transmembrane transport
